Organism: Rattus norvegicus
Source: Rat Genome Database disease ontology annotations
Further genes annotated only to more specific terms: 5792
Evidence codes: ISO sequence orthology

Genes annotated directly (3):
- Etv6 (ETS variant transcription factor 6): ISO from ClinVar PMID:15806161
- Slc19a1 (solute carrier family 19 member 1): ameliorates, ISO PMID:21984221
- Tp53 (tumor protein p53): ISO PMID:28387921

Disease: hematologic cancer
An organ system cancer located in the hematological system that is characterized by uncontrolled cellular proliferation in blood, bone marrow and lymph nodes.
Identifier: DOID:2531
Synonyms: blood cancer; hematological malignancies; hematological malignancy; hematological tumors; hematologic malignancies; hematologic malignancy
Parent terms: is a organ system cancer; is a Hematologic Neoplasms
Child terms with annotated genes: lymphoma (1703); leukemia (5282); bone marrow cancer (357); histiocytic and dendritic cell cancer (4); central nervous system hematologic cancer (20); myeloid sarcoma (3)
